Organism: Homo sapiens
Source: DSigDB
Evidence: PubChem bioassay activity

Targets (2):
- PDE4B (phosphodiesterase 4B)
- CYP1A2 (cytochrome P450 family 1 subfamily A member 2)

Compound: DPCPX
